Organism: Homo sapiens
Source: HGNC gene groups

Members (26):
NLRP12, NLRP13, NLRP2B, NLRP5, PYHIN5P, NLRP9, IFI16, MEFV, MNDA, AIM2, PYHIN1, NLRP9P1, NLRP14, PYDC2, PYCARD, NLRP3, NLRP3P1, NLRP10, NLRP2, NLRP11, PYDC1, NLRP1, NLRP7, NLRP6, NLRP8,
NLRP4

Gene group: Pyrin domain containing
A pyrin domain is a protein domain and a subclass of protein motif known as the death fold; it allows a pyrin domain containing protein to interact with other proteins that contain a pyrin domain. It is also known as a PYD or PAAD/DAPIN domain, and is distantly evolutionarily related to the Death domain family of protein domains.[1][2][3]Proteins containing a pyrin domain are frequently involved in biological processes called inflammation and apoptosis.[4][5] Proteins that possess a pyrin domain include intracellular microbial sensors called NOD-like receptors, and proteins associated with their function, such as PYCARD and certain fish caspases. References: PMID:25451010.
Identifier: HGNC group 994
Child terms with annotated genes: Pyrin and HIN domain family (PYHIN) (5)
